Gene set: cAMP response element binding protein binding
Species: Homo sapiens
Database: Harmonizome dataset GO Molecular Function Annotations 2025
Description: Interacting selectively and non-covalently with the cAMP response element binding protein. (Gene Ontology, GO_0008140)
Link: http://amigo.geneontology.org/amigo/term/GO:0008140
Set type: molecular function
Association: gene-molecular function associations from curated gene annotations
Measurement: association by literature curation

Genes (10):
- CRTC2 (CREB regulated transcription coactivator 2)
- CRTC3 (CREB regulated transcription coactivator 3)
- ATF4 (activating transcription factor 4)
- DAPK3 (death associated protein kinase 3)
- LOC102724428 (salt inducible kinase 1B (putative))
- GDNF (glial cell derived neurotrophic factor)
- DDIT3 (DNA damage inducible transcript 3)
- CREM (cAMP responsive element modulator)
- CREB3L4 (cAMP responsive element binding protein 3 like 4)
- CRTC1 (CREB regulated transcription coactivator 1)
